# Switched memory B cell, Peripheral blood

Organism: Homo sapiens
Source: CellMarker 2.0
Tissue: Peripheral blood
Condition: normal

Marker genes (3):
- CD19 (CD19 molecule): experiment (PMID 23608739)
- CD27 (CD27 molecule): experiment (PMID 23608739)
- IgD: experiment (PMID 23608739)

Cell Ontology: CL:0000972
Papers: Derailed B cell homeostasis in patients with mixed connective tissue disease. Human immunology 2013 (PMID 23608739)
